# Follicular dendritic cell, Bladder, Muscle-invasive bladder cancer

Organism: Homo sapiens
Source: CellMarker 2.0
Tissue: Bladder
Condition: Muscle-invasive bladder cancer

Marker genes (1):
- CR2 (complement C3d receptor 2): reported as CD21; experiment (PMID 35145509)

Cell Ontology: CL:0000442
Papers: Molecular, Immunological, and Clinical Features Associated With Lymphoid Neogenesis in Muscle Invasive Bladder Cancer. Frontiers in immunology 2022 (PMID 35145509)
